# IRS4

Organism: Homo sapiens
Source: miEAA, NPInter mature

microRNAs (13):
hsa-miR-16-1-3p hsa-miR-652-3p hsa-miR-744-3p hsa-miR-125b-5p hsa-miR-200a-3p hsa-miR-1183 hsa-miR-3137 hsa-miR-193b-3p hsa-miR-141-3p hsa-miR-615-3p hsa-miR-331-3p hsa-miR-15b-3p hsa-miR-151a-3p
